Gene list: synthetase
Species: Homo sapiens
Database: Harmonizome dataset GeneRIF Biological Term Annotations
Set type: biological term
Association: gene-biological term associations from literature-supported statements describing functions of genes
Measurement: association by literature curation

Genes (133):
- ZFP36 (ZFP36 zinc finger CCCH-type)
- MIR539 (microRNA 539)
- ACSM2B (acyl-CoA synthetase medium chain family member 2B)
- MX1 (MX dynamin like GTPase 1)
- SLC19A1 (solute carrier family 19 member 1)
- DARS1 (aspartyl-tRNA synthetase 1)
- FUBP1 (far upstream element binding protein 1)
- XBP1 (X-box binding protein 1)
- PRKACA (protein kinase cAMP-activated catalytic subunit alpha)
- PTGS2 (prostaglandin-endoperoxide synthase 2)
- ATF4 (activating transcription factor 4)
- IL1B (interleukin 1 beta)
- OGG1 (8-oxoguanine DNA glycosylase)
- AASDH (aminoadipate-semialdehyde dehydrogenase)
- AKR1C3 (aldo-keto reductase family 1 member C3)
- HDAC1 (histone deacetylase 1)
- RIMKLB (ribosomal modification protein rimK like family member B)
- LARS2 (leucyl-tRNA synthetase 2, mitochondrial)
- CUL9 (cullin 9)
- QARS
- HARS1 (histidyl-tRNA synthetase 1)
- NOD2 (nucleotide binding oligomerization domain containing 2)
- ALOX5 (arachidonate 5-lipoxygenase)
- ASCL4 (achaete-scute family bHLH transcription factor 4)
- EGFR (epidermal growth factor receptor)
- NFE2L2 (NFE2 like bZIP transcription factor 2)
- MAPK14 (mitogen-activated protein kinase 14)
- OASL (2'-5'-oligoadenylate synthetase like)
- CPS1 (carbamoyl-phosphate synthase 1)
- LANCL1 (LanC like glutathione S-transferase 1)
- PCBP2 (poly(rC) binding protein 2)
- NR5A2 (nuclear receptor subfamily 5 group A member 2)
- SLC35A1 (solute carrier family 35 member A1)
- HINT1 (histidine triad nucleotide binding protein 1)
- ATF5 (activating transcription factor 5)
- CTNS (cystinosin, lysosomal cystine transporter)
- AGT (angiotensinogen)
- CDC42SE2 (CDC42 small effector 2)
- DPH6 (diphthamine biosynthesis 6)
- YARS1 (tyrosyl-tRNA synthetase 1)
- HLCS (holocarboxylase synthetase)
- TP53 (tumor protein p53)
- OPLAH (5-oxoprolinase, ATP-hydrolysing)
- MIR153-2 (microRNA 153-2)
- MT-TV (mitochondrially encoded tRNA valine)
- MATN3 (matrilin 3)
- DKC1 (dyskerin pseudouridine synthase 1)
- APOE (apolipoprotein E)
- ACSM2A (acyl-CoA synthetase medium chain family member 2A)
- HPGD (15-hydroxyprostaglandin dehydrogenase)
- ATF3 (activating transcription factor 3)
- EEF1E1 (eukaryotic translation elongation factor 1 epsilon 1)
- ACSL3 (acyl-CoA synthetase long chain family member 3)
- FLAD1 (flavin adenine dinucleotide synthetase 1)
- ATF6 (activating transcription factor 6)
- MBP (myelin basic protein)
- RARS1 (arginyl-tRNA synthetase 1)
- AIMP1 (aminoacyl tRNA synthetase complex interacting multifunctional protein 1)
- TARS3 (threonyl-tRNA synthetase 3)
- MARS2 (methionyl-tRNA synthetase 2, mitochondrial)
- PSIP1 (PC4 and SRSF1 interacting protein 1)
- MIR153-1 (microRNA 153-1)
- IFNG (interferon gamma)
- YARS2 (tyrosyl-tRNA synthetase 2)
- SP1 (Sp1 transcription factor)
- OAS1 (2'-5'-oligoadenylate synthetase 1)
- ACSL1 (acyl-CoA synthetase long chain family member 1)
- WNT3A (Wnt family member 3A)
- ACSL4 (acyl-CoA synthetase long chain family member 4)
- GLS (glutaminase)
- IDO2 (indoleamine 2,3-dioxygenase 2)
- MTHFR (methylenetetrahydrofolate reductase)
- ERN1 (endoplasmic reticulum to nucleus signaling 1)
- SP3 (Sp3 transcription factor)
- IFNB1 (interferon beta 1)
- CTPS1 (CTP synthase 1)
- NCOR1 (nuclear receptor corepressor 1)
- LIAS (lipoic acid synthetase)
- WARS1 (tryptophanyl-tRNA synthetase 1)
- LANCL2 (LanC like glutathione S-transferase 2)
- S100B (S100 calcium binding protein B)
- SDCBP (syndecan binding protein)
- ACSS2 (acyl-CoA synthetase short chain family member 2)
- ACSM1 (acyl-CoA synthetase medium chain family member 1)
- POLB (DNA polymerase beta)
- SLC27A4 (solute carrier family 27 member 4)
- DARS2 (aspartyl-tRNA synthetase 2, mitochondrial)
- OAS2 (2'-5'-oligoadenylate synthetase 2)
- ACSL5 (acyl-CoA synthetase long chain family member 5)
- MTHFD1L (methylenetetrahydrofolate dehydrogenase (NADP+ dependent) 1 like)
- TYMS (thymidylate synthetase)
- AARS1 (alanyl-tRNA synthetase 1)
- NMRAL1 (NmrA like redox sensor 1)
- RAPGEF6 (Rap guanine nucleotide exchange factor 6)
- CLU (clusterin)
- RNASEL (ribonuclease L)
- NEIL1 (nei like DNA glycosylase 1)
- FPGS (folylpolyglutamate synthase)
- PAPSS1 (3'-phosphoadenosine 5'-phosphosulfate synthase 1)
- ADSS1 (adenylosuccinate synthase 1)
- ALK (ALK receptor tyrosine kinase)
- IDO1 (indoleamine 2,3-dioxygenase 1)
- ASS1 (argininosuccinate synthase 1)
- SUCLA2 (succinate-CoA ligase ADP-forming subunit beta)
- GCLC (glutamate-cysteine ligase catalytic subunit)
- CTH (cystathionine gamma-lyase)
- MYC (MYC proto-oncogene, bHLH transcription factor)
- PTGDS (prostaglandin D2 synthase)
- DPYD (dihydropyrimidine dehydrogenase)
- CBS (cystathionine beta-synthase)
- LARS1 (leucyl-tRNA synthetase 1)
- ABCD1 (ATP binding cassette subfamily D member 1)
- DHFR (dihydrofolate reductase)
- KARS1 (lysyl-tRNA synthetase 1)
- SARS1 (seryl-tRNA synthetase 1)
- RARS2 (arginyl-tRNA synthetase 2, mitochondrial)
- RAD9A (RAD9 checkpoint clamp component A)
- EPRS1 (glutamyl-prolyl-tRNA synthetase 1)
- ODC1 (ornithine decarboxylase 1)
- ACSF3 (acyl-CoA synthetase family member 3)
- ALAS2 (5'-aminolevulinate synthase 2)
- ASNS (asparagine synthetase (glutamine-hydrolyzing))
- MTHFS (methenyltetrahydrofolate synthetase)
- ALAS1 (5'-aminolevulinate synthase 1)
- GARS1 (glycyl-tRNA synthetase 1)
- ACSL6 (acyl-CoA synthetase long chain family member 6)
- FARS2 (phenylalanyl-tRNA synthetase 2, mitochondrial)
- HARS2 (histidyl-tRNA synthetase 2, mitochondrial)
- GSS (glutathione synthetase)
- PEBP1 (phosphatidylethanolamine binding protein 1)
- GLUL (glutamate-ammonia ligase)
- FARSB (phenylalanyl-tRNA synthetase subunit beta)
- PRPS1 (phosphoribosyl pyrophosphate synthetase 1)
